Gene set: VISCERAL ADIPOSE TISSUE ADJUSTED FOR BMI
Species: Homo sapiens
Database: Enrichr library GWAS Catalog 2025
Set type: genes mapped to variants associated with a trait
Resource: https://www.ebi.ac.uk/gwas

Genes (48):
ADAD2 ADAMTS2 ADAMTS9 C1GALT1 CLSTN2 DCLK2 DNAH10 DTX1 EPHB1 FAM81A FAR1 GJB5 GPATCH2 GRAMD2B GRM7 HLA-B HSPA12B KCND3 KCNG4 KSR2 LARGE1 LPP LRATD1 MAD2L2 MIPEP
MPZ OAS2 PCDHAC1 PCP4L1 PDCD6IP RASAL1 RBFOX1 RHBG RREB1 SDHC SLC39A11 SLC7A10 SPIDR SUCLA2 TAF1C TAF4B TLE1 TNFRSF19 TP73 TRAM1L1 WFDC1 ZDHHC21 ZNF664
